Rigor - Temperature-associated observation
Homo sapiens, DisGeNET, all sources

UMLS: C0424790
Class: Sign or Symptom

Score 0.1 to 0.3 (2):
HADHA, HADHB

Score below 0.1, mostly text-mined (22):
ACTB, CA2, CAPN2, CSHL1, ERBB2, RBPJ, IL2, MYO1B, MYH2, MYH6, MYO6, NEB, NOS3, RFC1, SLC19A1, STAT3, KIAA0319, SMPX, MAPKAP1, KIAA0319L, BPIFA4P, HCAR2
